Phenotype: Infantile onset (part 3 of 5)
Species: Homo sapiens
Database: Human Phenotype Ontology gene annotations
Description: Onset of signs or symptoms of disease between 28 days to one year of life.
Identifier: HP:0003593
Synonyms: Onset in first year of life; Onset in infancy
Parent terms: is a Pediatric onset

Genes with this phenotype in their diseases, continued:
- IFNG: tuberous sclerosis 2 (OMIM:613254, 1/1); immunodeficiency 69 (OMIM:618963, 2/2)
- IFT140: short-rib thoracic dysplasia 9 with or without polydactyly (OMIM:266920, 4/11); Cranioectodermal dysplasia 5 (OMIM:621180, 3/3)
- IFT56: biliary, renal, neurologic, and skeletal syndrome (OMIM:619534, 2/6)
- IGHM: autosomal recessive agammaglobulinemia 1 (OMIM:601495, 12/19)
- IGLL1: agammaglobulinemia 2, autosomal recessive (OMIM:613500, 1/1)
- IKBKB (inhibitor of nuclear factor kappa B kinase subunit beta): severe combined immunodeficiency due to IKK2 deficiency (OMIM:615592, 4/4)
- IKBKG: autoinflammatory disease, X-linked (OMIM:301081, 3/3); immunodeficiency 33 (OMIM:300636, 1/1); ectodermal dysplasia and immunodeficiency 1 (OMIM:300291, 2/4)
- IL10RB: inflammatory bowel disease 25 (OMIM:612567, 3/3)
- IL12B: Mendelian susceptibility to mycobacterial diseases due to complete IL12B deficiency (OMIM:614890, 1/1)
- IL17RC: candidiasis, familial, 9 (OMIM:616445, 2/3)
- IL21 (interleukin 21): IL21-related infantile inflammatory bowel disease (OMIM:615767, 1/1)
- IL27RA (interleukin 27 receptor subunit alpha): Immunodeficiency 134 (Epstein-Barr virus-specific) (OMIM:621405, 1/3)
- IL2RB: immunodeficiency 63 with lymphoproliferation and autoimmunity (OMIM:618495, 2/2)
- IL2RG: combined T cell and B cell immunodeficiency (OMIM:312863, 1/1); T-B+ severe combined immunodeficiency due to gamma chain deficiency (OMIM:300400, 2/3)
- IL36RN: psoriasis 14, pustular (OMIM:614204, 2/14)
- IL37: inflammatory bowel disease (infantile ulcerative colitis) 31, autosomal recessive (OMIM:619398, 1/1)
- IL6R: hyper-IgE recurrent infection syndrome 5, autosomal recessive (OMIM:618944)
- IL6ST: hyper-IgE recurrent infection syndrome 4A, autosomal dominant (OMIM:619752, 2/11); immunodeficiency 94 with autoinflammation and dysmorphic facies (OMIM:619750, 1/1)
- IL7R: immunodeficiency 104 (OMIM:608971, 1/1)
- ILDR1 (immunoglobulin like domain containing receptor 1): autosomal recessive nonsyndromic hearing loss 42 (OMIM:609646)
- IMPDH1: retinitis pigmentosa 10 (OMIM:180105)
- INPP5E: MORM syndrome (OMIM:610156)
- INPP5K: muscular dystrophy, congenital, with cataracts and impaired intellectual development (OMIM:617404, 1/12)
- INTS11 (integrator complex subunit 11): neurodevelopmental disorder with motor and language delay, ocular defects, and brain abnormalities (OMIM:620428, 2/14)
- IQSEC2: intellectual developmental disorder, X-linked 1 (OMIM:309530, 1/1)
- IRAK4: immunodeficiency 67 (OMIM:607676, 3/3)
- IREB2: neurodegeneration, early-onset, with choreoathetoid movements and microcytic anemia (OMIM:618451, 1/1)
- IRF1: immunodeficiency 117 (OMIM:620668, 2/2)
- IRF2BPL: neurodevelopmental disorder with regression, abnormal movements, loss of speech, and seizures (OMIM:618088, 2/7)
- IRF4: immunodeficiency 131 (OMIM:621097, 10/10)
- IRF8 (interferon regulatory factor 8): immunodeficiency 32B (OMIM:226990, 1/1)
- ISCA1: multiple mitochondrial dysfunctions syndrome 5 (OMIM:617613, 2/2)
- ISCA2: multiple mitochondrial dysfunctions syndrome 4 (OMIM:616370, 6/6)
- ISG15: Mendelian susceptibility to mycobacterial diseases due to complete ISG15 deficiency (OMIM:616126, 1/1)
- ITGA3 (integrin subunit alpha 3): epidermolysis bullosa, junctional 7, with interstitial lung disease and nephrotic syndrome (OMIM:614748, 1/3)
- ITGA7 (integrin subunit alpha 7): congenital muscular dystrophy due to integrin alpha-7 deficiency (OMIM:613204, 2/3)
- ITGAV: immune dysregulation, neurodevelopmental defects, and colitis (OMIM:621375, 1/2)
- ITPA: developmental and epileptic encephalopathy, 35 (OMIM:616647)
- ITPR1: spinocerebellar ataxia type 29 (OMIM:117360, 11/29); aniridia-cerebellar ataxia-intellectual disability syndrome (OMIM:206700, 5/14)
- ITPR3: immunodeficiency 133 (OMIM:621254, 6/11)
- JAG1: Alagille syndrome due to a JAG1 point mutation (OMIM:118450, 3/5)
- JAG2: muscular dystrophy, limb-girdle, autosomal recessive 27 (OMIM:619566, 4/12)
- JAGN1: autosomal recessive severe congenital neutropenia due to JAGN1 deficiency (OMIM:616022)
- JAK2: myelofibrosis (OMIM:254450, 2/2)
- JAK3 (Janus kinase 3): T-B+ severe combined immunodeficiency due to JAK3 deficiency (OMIM:600802, 21/24)
- JPH1: Charcot-Marie-Tooth disease axonal type 2K (OMIM:607831)
- KARS1: autosomal recessive nonsyndromic hearing loss 89 (OMIM:613916, 13/13)
- KAT6B: blepharophimosis - intellectual disability syndrome, SBBYS type (OMIM:603736, 19/19)
- KCNA2: developmental and epileptic encephalopathy, 32 (OMIM:616366)
- KCNB1: developmental and epileptic encephalopathy, 26 (OMIM:616056, 1/3)
- KCNC2: developmental and epileptic encephalopathy 103 (OMIM:619913, 8/8)
- KCNH1: Temple-Baraitser syndrome (OMIM:611816)
- KCNH5: developmental and epileptic encephalopathy 112 (OMIM:620537, 19/21)
- KCNJ10: EAST syndrome (OMIM:612780, 4/4)
- KCNJ11: maturity-onset diabetes of the young type 13 (OMIM:616329, 1/4); diabetes mellitus, transient neonatal, 3 (OMIM:610582, 1/4)
- KCNJ13: Leber congenital amaurosis 16 (OMIM:614186, 1/3)
- KCNK3: developmental delay with sleep apnea (OMIM:621402, 2/9)
- KCNMA1: generalized epilepsy-paroxysmal dyskinesia syndrome (OMIM:609446, 2/15); Liang-Wang syndrome (OMIM:618729); cerebellar atrophy, developmental delay, and seizures (OMIM:617643, 2/2)
- KCNN2: neurodevelopmental disorder with or without variable movement or behavioral abnormalities (OMIM:619725, 2/10)
- KCNN4: dehydrated hereditary stomatocytosis 2 (OMIM:616689, 1/4)
- KCNQ2: developmental and epileptic encephalopathy, 7 (OMIM:613720)
- KCNQ5: intellectual developmental disorder, autosomal dominant 46 (OMIM:617601, 1/2)
- KCNT1 (potassium sodium-activated channel subfamily T member 1): developmental and epileptic encephalopathy, 14 (OMIM:614959, 4/8)
- KCNT2: developmental and epileptic encephalopathy, 57 (OMIM:617771)
- KCTD7: progressive myoclonic epilepsy type 3 (OMIM:611726, 2/2)
- KDELR2: osteogenesis imperfecta, type 21 (OMIM:619131, 1/5)
- KDM4B: intellectual developmental disorder, autosomal dominant 65 (OMIM:619320)
- KDM5B: intellectual developmental disorder, autosomal recessive 65 (OMIM:618109, 1/3)
- KDM6A: Kabuki syndrome 1 (OMIM:147920, 5/17)
- KDM6B: neurodevelopmental disorder with coarse facies and mild distal skeletal abnormalities (OMIM:618505, 3/12)
- KDR (kinase insert domain receptor): capillary infantile hemangioma (OMIM:602089, 2/2)
- KICS2: autosomal recessive intellectual developmental disorder 83 (OMIM:621100, 7/14)
- KIDINS220: spastic paraplegia, intellectual disability, nystagmus, and obesity (OMIM:617296, 1/3)
- KIF12: cholestasis, progressive familial intrahepatic, 8 (OMIM:619662, 5/9)
- KIF1A: neuropathy, hereditary sensory and autonomic, type 2A (OMIM:201300)
- KIF5A: hereditary spastic paraplegia 10 (OMIM:604187, 4/4)
- KITLG: hyperpigmentation with or without hypopigmentation, familial progressive (OMIM:145250)
- KLC2: spastic paraplegia, optic atropy, and neuropathy (OMIM:609541, 17/18)
- KLHL20: neurodevelopmental disorder with early-onset seizures, facial dysmorphism, and behavioral abnormalities (OMIM:621390, 7/10)
- KLHL7: PERCHING syndrome (OMIM:617055, 5/5)
- KLK4: amelogenesis imperfecta type 2A1 (OMIM:204700, 2/2)
- KMT2D: Kabuki syndrome 1 (OMIM:147920, 5/17)
- KMT2E: O'Donnell-Luria-Rodan syndrome (OMIM:618512)
- KMT5B: intellectual developmental disorder, autosomal dominant 51 (OMIM:617788)
- KPNA3: spastic paraplegia 88, autosomal dominant (OMIM:620106, 10/10)
- KRAS: cardiofaciocutaneous syndrome 1 (OMIM:115150, 2/2)
- KRT10: Ichthyosis Hystrix Gravior (OMIM:146600, 3/3)
- KRT14: epidermolysis bullosa simplex 1D, generalized, intermediate or severe, autosomal recessive (OMIM:601001, 2/2); epidermolysis bullosa simplex 1B, generalized intermediate (OMIM:131900)
- KRT5: epidermolysis bullosa simplex 2F, with mottled pigmentation (OMIM:131960, 2/2)
- KRT81: monilethrix 2 (OMIM:621169, 1/1)
- KRT83: erythrokeratodermia variabilis et progressiva 5 (OMIM:617756, 1/4)
- KRT86: monilethrix-1 (OMIM:158000)
- L2HGDH: L-2-hydroxyglutaric aciduria (OMIM:236792, 5/5)
- LAGE3: Galloway-Mowat syndrome 2, X-linked (OMIM:301006, 2/3)
- LAMB2: LAMB2-related infantile-onset nephrotic syndrome (OMIM:614199, 4/13)
- LARGE1: muscular dystrophy-dystroglycanopathy type B6 (OMIM:608840, 1/1)
- LAT: severe combined immunodeficiency due to LAT deficiency (OMIM:617514, 5/8)
- LCA5: Leber congenital amaurosis 5 (OMIM:604537)
- LCK: severe combined immunodeficiency due to LCK deficiency (OMIM:615758, 1/1)
- LDB3: cardiomyopathy, dilated, 2l (OMIM:621237, 1/4)
- LEPR: obesity due to leptin receptor gene deficiency (OMIM:614963, 3/3)
- LETM1: neurodegeneration, childhood-onset, with multisystem involvement due to mitochondrial dysfunction (OMIM:620089, 14/18)
- LGI1: developmental and epileptic encephalopathy 121 (OMIM:621475, 6/6)
- LGI3: intellectual developmental disorder with muscle tone abnormalities and distal skeletal defects (OMIM:620007, 8/16)
- LIG1: immunodeficiency 96 (OMIM:619774, 2/5)
- LIM2: cataract 19 multiple types (OMIM:615277, 16/21)
- LINGO1: intellectual developmental disorder, autosomal recessive 64 (OMIM:618103, 5/5)
- LINS1: intellectual developmental disorder, autosomal recessive 27 (OMIM:614340, 2/2)
- LIPA (lipase A, lysosomal acid type): Wolman disease (OMIM:620151, 3/3); lysosomal acid lipase deficiency (OMIM:278000, 4/6)
- LIPT1 (lipoyltransferase 1): lipoyl transferase 1 deficiency (OMIM:616299, 1/1)
- LMAN2L: intellectual developmental disorder, autosomal dominant 69 (OMIM:617863, 4/4); intellectual developmental disorder, autosomal recessive 52 (OMIM:616887, 14/14)
- LMBRD1: methylmalonic aciduria and homocystinuria type cblF (OMIM:277380, 7/12)
- LMBRD2: developmental delay with variable neurologic and brain abnormalities (OMIM:619694, 10/10)
- LMNA: congenital muscular dystrophy due to LMNA mutation (OMIM:613205, 14/20)
- LMNB1: microcephaly 26, primary, autosomal dominant (OMIM:619179, 2/6)
- LONP1: CODAS syndrome (OMIM:600373, 4/7)
- LRIG2: urofacial syndrome 2 (OMIM:615112, 1/5)
- LRP1: developmental dysplasia of the hip 3 (OMIM:620690); keratosis pilaris atrophicans (OMIM:604093, 4/4)
- LRP5: exudative vitreoretinopathy 4 (OMIM:601813); exudative vitreoretinopathy 1 (OMIM:133780, 1/2); osteoporosis-pseudoglioma syndrome (OMIM:259770, 4/9)
- LRPPRC: congenital lactic acidosis, Saguenay-Lac-Saint-Jean type (OMIM:220111, 1/10)
- LRRK1: osteosclerotic metaphyseal dysplasia (OMIM:615198, 1/1)
- LTBP1: cutis laxa, autosomal recessive, type 2E (OMIM:619451, 2/8)
- LTV1: inflammatory poikiloderma with hair abnormalities and acral keratoses (OMIM:620199, 1/4)
- LYRM7 (LYR motif containing 7): mitochondrial complex III deficiency nuclear type 8 (OMIM:615838, 2/6)
- LYST: Chediak-Higashi syndrome (OMIM:214500, 14/19)
- LZTR1: Noonan syndrome 2 (OMIM:605275, 7/22)
- MACF1: lissencephaly 9 with complex brainstem malformation (OMIM:618325, 7/9)
- MAFB (MAF bZIP transcription factor B): multicentric carpo-tarsal osteolysis with or without nephropathy (OMIM:166300, 3/7)
- MAGEL2: Schaaf-Yang syndrome (OMIM:615547)
- MAGI2: nephrotic syndrome 15 (OMIM:617609, 3/3)
- MAL: leukodystrophy, hypomyelinating, 28 (OMIM:620978, 1/1)
- MALT1: combined immunodeficiency due to MALT1 deficiency (OMIM:615468, 3/3)
- MAN2B2: Congenital disorder of glycosylation, type 1EE (OMIM:621140, 1/1)
- MANBA: beta-mannosidosis (OMIM:248510, 1/1)
- MAP2K1: cardiofaciocutaneous syndrome 1 (OMIM:115150, 2/2)
- MAP2K2 (mitogen-activated protein kinase kinase 2): cardiofaciocutaneous syndrome 4 (OMIM:615280, 2/3); cardiofaciocutaneous syndrome 1 (OMIM:115150, 2/2)
- MAP3K14: immunodeficiency 112 (OMIM:620449, 1/2)
- MARS1 (methionyl-tRNA synthetase 1): trichothiodystrophy 9, nonphotosensitive (OMIM:619692, 1/1); severe early-onset pulmonary alveolar proteinosis due to MARS deficiency (OMIM:615486, 26/29); spastic paraplegia 70, autosomal recessive (OMIM:620323, 4/4)
- MAST1: mega-corpus-callosum syndrome with cerebellar hypoplasia and cortical malformations (OMIM:618273, 6/6)
- MAST3: developmental and epileptic encephalopathy 108 (OMIM:620115, 7/11)
- MATN3: spondyloepimetaphyseal dysplasia, matrilin-3 type (OMIM:608728, 4/5)
- MBD5: intellectual developmental disorder, autosomal dominant 1 (OMIM:156200, 2/2)
- MBOAT7: intellectual developmental disorder, autosomal recessive 57 (OMIM:617188)
- MBTPS1: spondyloepiphyseal dysplasia, kondo-fu type (OMIM:618392, 1/1)
- MCCC1 (methylcrotonyl-CoA carboxylase subunit 1): 3-methylcrotonyl-CoA carboxylase 1 deficiency (OMIM:210200, 2/5)
- MCCC2: 3-methylcrotonyl-CoA carboxylase 2 deficiency (OMIM:210210, 4/5)
- MCEE: methylmalonic acidemia due to methylmalonyl-CoA epimerase deficiency (OMIM:251120, 2/2)
- MCM5: Meier-Gorlin syndrome 8 (OMIM:617564, 1/1)
- MCOLN1: mucolipidosis type IV (OMIM:252650)
- MCTS1: immunodeficiency 118 (OMIM:301115, 4/5)
- MDGA2: developmental and epileptic encephalopathy 122 (OMIM:621608, 8/8)
- MDH2: developmental and epileptic encephalopathy, 51 (OMIM:617339, 1/3)
- MECP2: X-linked intellectual disability-psychosis-macroorchidism syndrome (OMIM:300055, 2/2)
- MED12: intellectual developmental disorder, X-linked, syndromic, Lujan-Fryns type (OMIM:309520)
- MED13L: cardiac anomalies - developmental delay - facial dysmorphism syndrome (OMIM:616789)
- MED17: infantile cerebral and cerebellar atrophy with postnatal progressive microcephaly (OMIM:613668, 5/5)
- MED23: intellectual developmental disorder, autosomal recessive 18, with or without epilepsy (OMIM:614249, 2/2)
- MED25: congenital cataract-microcephaly-nevus flammeus simplex-severe intellectual disability syndrome (OMIM:616449, 2/6)
- MEF2C: neurodevelopmental disorder with hypotonia, stereotypic hand movements, and impaired language (OMIM:613443)
- MEFV: autosomal recessive familial Mediterranean fever (OMIM:249100)
- MEGF10: congenital myopathy 10B (OMIM:620249, 4/4)
- METTL23: intellectual developmental disorder, autosomal recessive 44 (OMIM:615942)
- MFF: encephalopathy due to defective mitochondrial and peroxisomal fission 2 (OMIM:617086, 4/4)
- MFN2: neuropathy, hereditary motor and sensory, type 6A (OMIM:601152)
- MGAT2: MGAT2-congenital disorder of glycosylation (OMIM:212066, 3/3)
- MIA3: odontochondrodysplasia 2 with hearing loss and diabetes (OMIM:619269)
- MICOS13: combined oxidative phosphorylation deficiency 37 (OMIM:618329, 2/2)
- MID2: intellectual developmental disorder, X-linked 101 (OMIM:300928)
- MIPEP: lethal left ventricular non-compaction-seizures-hypotonia-cataract-developmental delay syndrome (OMIM:617228, 4/4)
- MLC1: megalencephalic leukoencephalopathy with subcortical cysts 1 (OMIM:604004, 1/1)
- MLIP: myopathy with myalgia, increased serum creatine kinase, and with or without episodic rhabdomyolysis 1 (OMIM:620138, 1/7)
- MMAA (metabolism of cobalamin associated A): methylmalonic aciduria, cblA type (OMIM:251100)
- MMAB: methylmalonic aciduria, cblB type (OMIM:251110, 1/5)
- MMACHC (metabolism of cobalamin associated C): methylmalonic aciduria and homocystinuria type cblC (OMIM:277400, 133/175)
- MMADHC: Homocystinuria-megaloblastic anemia cblD type (OMIM:620952, 1/2); methylmalonic aciduria and homocystinuria type cblD (OMIM:277410)
- MMP13: metaphyseal chondrodysplasia, Spahr type (OMIM:250400, 1/1)
- MMP14: Winchester syndrome (OMIM:277950, 1/2)
- MMP2: multicentric osteolysis, nodulosis, and arthropathy (OMIM:259600, 15/16)
- MMP9: metaphyseal anadysplasia 2 (OMIM:613073, 2/2)
- MMUT: methylmalonic aciduria due to methylmalonyl-CoA mutase deficiency (OMIM:251000, 3/10)
- MPDU1: MPDU1-congenital disorder of glycosylation (OMIM:609180, 1/3)
- MPI: MPI-congenital disorder of glycosylation (OMIM:602579, 2/2)
- MPL: myelofibrosis (OMIM:254450, 2/2)
- MPV17: mitochondrial DNA depletion syndrome 6 (hepatocerebral type) (OMIM:256810, 34/48)
- MPZ: neuropathy, congenital hypomyelinating, 2 (OMIM:618184, 2/2); Charcot-Marie-Tooth disease type 3 (OMIM:145900, 1/1)
- MRPL3: combined oxidative phosphorylation defect type 9 (OMIM:614582, 4/4)
- MRPL39 (mitochondrial ribosomal protein L39): combined oxidative phosphorylation deficiency 59 (OMIM:620646, 1/3)
- MRPL44 (mitochondrial ribosomal protein L44): infantile hypertrophic cardiomyopathy due to MRPL44 deficiency (OMIM:615395, 2/2)
- MRPS2: combined oxidative phosphorylation deficiency 36 (OMIM:617950, 2/2)
- MRPS25: combined oxidative phosphorylation deficiency 50 (OMIM:619025, 1/1)
- MRPS34: combined oxidative phosphorylation deficiency 32 (OMIM:617664, 5/6)
- MRPS7: combined oxidative phosphorylation deficiency 34 (OMIM:617872, 1/2)
- MSX2: craniosynostosis 2 (OMIM:604757)
- MT-TN: mitochondrial complex IV deficiency, nuclear type 1 (OMIM:220110, 2/2)
- MT-TS1: mitochondrial complex IV deficiency, nuclear type 1 (OMIM:220110, 2/2)
- MTFMT: nuclear type mitochondrial complex I deficiency 27 (OMIM:618248, 2/2)
- MTHFD1: combined immunodeficiency and megaloblastic anemia with or without hyperhomocysteinemia (OMIM:617780, 1/1)
- MTHFS (methenyltetrahydrofolate synthetase): neurodevelopmental disorder with microcephaly, epilepsy, and hypomyelination (OMIM:618367, 1/2)
- MTMR14: autosomal dominant centronuclear myopathy (OMIM:160150, 1/2)
- MTO1: mitochondrial hypertrophic cardiomyopathy with lactic acidosis due to MTO1 deficiency (OMIM:614702, 1/3)
- MTOR (mechanistic target of rapamycin kinase): Focal Cortical Dysplasia of Taylor (OMIM:607341); macrocephaly-intellectual disability-neurodevelopmental disorder-small thorax syndrome (OMIM:616638, 3/3)
- MTPAP: spastic ataxia 4 (OMIM:613672, 6/6)
- MTR: methylcobalamin deficiency type cblG (OMIM:250940, 2/4)
- MTRR: methylcobalamin deficiency type cblE (OMIM:236270)
- MTSS2: intellectual developmental disorder with ocular anomalies and distinctive facial features (OMIM:620086, 5/5)
- MTX2: mandibuloacral dysplasia progeroid syndrome (OMIM:619127, 2/5)
- MUSK (muscle associated receptor tyrosine kinase): congenital myasthenic syndrome 4C (OMIM:608931); congenital myasthenic syndrome 9 (OMIM:616325)
- MVK: hyperimmunoglobulinemia D with periodic fever (OMIM:260920, 30/50); mevalonic aciduria (OMIM:610377, 3/3)
- MYH3: Freeman-Sheldon syndrome (OMIM:193700, 1/1)
- MYH7: dilated cardiomyopathy 1S (OMIM:613426, 1/23); MYH7-related skeletal myopathy (OMIM:160500, 1/1)
- MYMK: Carey-Fineman-Ziter syndrome 1 (OMIM:254940)
- MYMX: Carey-Fineman-Ziter syndrome 2 (OMIM:619941, 2/2)
- MYO1A: congenital diarrhea 15 (OMIM:621179, 1/1)
- MYO5A (myosin VA): Griscelli syndrome type 1 (OMIM:214450, 3/3)
- MYO5B: cholestasis, progressive familial intrahepatic, 10 (OMIM:619868, 3/5)
- MYO7A: Usher syndrome type 1B (OMIM:276900, 1/1)
- MYT1L: intellectual developmental disorder, autosomal dominant 39 (OMIM:616521)
- NAA20: intellectual developmental disorder, autosomal recessive 73 (OMIM:619717, 1/5)
- NAA60: basal ganglia calcification, idiopathic, 9, autosomal recessive (OMIM:620786, 6/10)
- NAA80: auroneurodental syndrome (OMIM:620830, 1/1)
- NACC1: neurodevelopmental disorder with epilepsy, cataracts, feeding difficulties, and delayed brain myelination (OMIM:617393, 7/7)
- NADK2: progressive encephalopathy with leukodystrophy due to DECR deficiency (OMIM:616034, 1/1)
- NAGA: alpha-N-acetylgalactosaminidase deficiency type 1 (OMIM:609241)
- NAPB: developmental and epileptic encephalopathy 107 (OMIM:620033, 1/1)
- NARS1: neurodevelopmental disorder with microcephaly, impaired language, and gait abnormalities (OMIM:619091, 18/24)
- NARS2: combined oxidative phosphorylation defect type 24 (OMIM:616239, 2/2)
- NAV3: neurodevelopmental disorder with poor or absent speech, dysmorphic facies, and behavioral abnormalities (OMIM:621182, 2/6)
- NAXD: NAD(P)HX dehydratase deficiency (OMIM:618321, 3/6)
- NAXE: encephalopathy, progressive, early-onset, with brain edema and/or leukoencephalopathy, 1 (OMIM:617186, 6/11)
- NBAS: infantile liver failure syndrome 2 (OMIM:616483)
- NBEA: neurodevelopmental disorder with or without early-onset generalized epilepsy (OMIM:619157)
- NCAPD3: microcephaly 22, primary, autosomal recessive (OMIM:617984, 2/2)
- NCDN (neurochondrin): neurodevelopmental disorder with infantile epileptic spasms (OMIM:619373, 2/2)
- NCF2 (neutrophil cytosolic factor 2): granulomatous disease, chronic, autosomal recessive, cytochrome b-positive, type 2 (OMIM:233710, 4/6)
- NCKAP1L: immunodeficiency 72 with autoinflammation (OMIM:618982)
- NDC1: neurodevelopmental disorder with achalasia, polyneuropathy, and alacrima (OMIM:621328, 7/7)
- NDP (norrin cystine knot growth factor NDP): Norrie disease (OMIM:310600, 2/2); exudative vitreoretinopathy 2, X-linked (OMIM:305390, 1/4)
- NDST1: intellectual developmental disorder, autosomal recessive 46 (OMIM:616116, 1/8)
- NDUFA1: mitochondrial complex I deficiency, nuclear type 12 (OMIM:301020, 2/2)
- NDUFA10: mitochondrial complex I deficiency, nuclear type 22 (OMIM:618243)
- NDUFA12: mitochondrial complex I deficiency, nuclear type 23 (OMIM:618244, 1/1)
- NDUFA13: mitochondrial complex I deficiency, nuclear type 28 (OMIM:618249, 2/2)
- NDUFA2: mitochondrial complex I deficiency, nuclear type 13 (OMIM:618235, 1/2)
- NDUFA6: mitochondrial complex I deficiency, nuclear type 33 (OMIM:618253, 1/4)
- NDUFA8: mitochondrial complex I deficiency, nuclear type 37 (OMIM:619272, 1/1)
- NDUFAF1: mitochondrial complex I deficiency, nuclear type 11 (OMIM:618234, 1/1)
- NDUFAF3: mitochondrial complex I deficiency, nuclear type 18 (OMIM:618240, 1/5)
- NDUFAF6: mitochondrial complex I deficiency, nuclear type 17 (OMIM:618239, 2/2)
- NDUFAF8: mitochondrial complex I deficiency, nuclear type 34 (OMIM:618776)
- NDUFB8: mitochondrial complex I deficiency, nuclear type 32 (OMIM:618252, 2/2)
- NDUFB9: mitochondrial complex I deficiency, nuclear type 24 (OMIM:618245, 1/1)
- NDUFC2: mitochondrial complex I deficiency, nuclear type 36 (OMIM:619170, 1/3)
- NDUFS1: mitochondrial complex I deficiency, nuclear type 5 (OMIM:618226, 2/3)
- NDUFS2: mitochondrial complex I deficiency, nuclear type 6 (OMIM:618228, 4/6)
- NDUFS4: mitochondrial complex I deficiency, nuclear type 1 (OMIM:252010, 2/2)
- NDUFV1: mitochondrial complex I deficiency, nuclear type 4 (OMIM:618225, 3/3)
- NDUFV2: mitochondrial complex I deficiency, nuclear type 7 (OMIM:618229)
- NEB (nebulin): nemaline myopathy 2 (OMIM:256030)
- NEDD4L: periventricular nodular heterotopia 7 (OMIM:617201, 2/7)
- NEFL: Charcot-Marie-Tooth disease type 1F (OMIM:607734, 1/9)
- NEK10: ciliary dyskinesia, primary, 44 (OMIM:618781, 7/9)
- NEK8: polycystic kidney disease 8 (OMIM:620903, 1/1)
- NEMF: intellectual developmental disorder with speech delay and axonal peripheral neuropathy (OMIM:619099, 2/9)
- NEUROD2: developmental and epileptic encephalopathy, 72 (OMIM:618374, 2/2)
- NEXMIF: X-linked intellectual disability, Cantagrel type (OMIM:300912, 8/8)
- NEXN: autosomal recessive dilated cardiomyopathy 2M (OMIM:621261, 1/1)
- NF1: neurofibromatosis type 1 (OMIM:162200)
- NFE2L2: immunodeficiency, developmental delay, and hypohomocysteinemia (OMIM:617744)
- NFIA: brain malformations with or without urinary tract defects (OMIM:613735, 1/1)
- NFKBIA: ectodermal dysplasia and immunodeficiency 2 (OMIM:612132, 1/1)
- NFU1: hereditary spastic paraplegia 93 (OMIM:620938, 9/19); multiple mitochondrial dysfunctions syndrome 1 (OMIM:605711, 11/14)
- NGF: hereditary sensory and autonomic neuropathy type 5 (OMIM:608654)
- NGLY1: congenital disorder of deglycosylation 1 (OMIM:615273, 12/12)
- NHEJ1 (non-homologous end joining factor 1): Cernunnos-XLF deficiency (OMIM:611291, 3/6)
- NIPBL: Cornelia de Lange syndrome 1 (OMIM:122470, 2/2)
- NKX2-1: hereditary progressive chorea without dementia (OMIM:118700, 2/4)
- NKX6-2: spastic ataxia 8, autosomal recessive, with hypomyelinating leukodystrophy (OMIM:617560, 11/17)
- NLRC4: familial cold autoinflammatory syndrome 4 (OMIM:616115)
- NLRP1: autoinflammation with arthritis and dyskeratosis (OMIM:617388, 3/3)
- NLRP12 (NLR family pyrin domain containing 12): familial cold autoinflammatory syndrome 2 (OMIM:611762, 1/3)
- NLRP3 (NLR family pyrin domain containing 3): Muckle-Wells syndrome (OMIM:191900, 1/1); familial cold autoinflammatory syndrome 1 (OMIM:120100); CINCA syndrome (OMIM:607115, 2/8)
- NMNAT1: spondyloepiphyseal dysplasia, sensorineural hearing loss, impaired intellectual development, and leber congenital amaurosis (OMIM:619260, 3/3); Leber congenital amaurosis 9 (OMIM:608553, 8/9)
- NOS1AP (nitric oxide synthase 1 adaptor protein): nephrotic syndrome, type 22 (OMIM:619155, 1/2)
- NOS3: Moyamoya Disease 8 (OMIM:621469, 1/2)
- NOTCH2NLC: oculopharyngodistal myopathy 3 (OMIM:619473, 1/7)
- NOTCH3: autosomal recessive cerebral arteriopathy with subcortical infarcts and leukoencephalopathy 1 (OMIM:621295, 14/26)
- NPHP3: nephronophthisis 3 (OMIM:604387, 12/16); Renal-Hepatic-Pancreatic Dysplasia 1 (OMIM:208540, 1/3)
- NR0B1: X-linked adrenal hypoplasia congenita (OMIM:300200, 2/10)
- NR1H4 (nuclear receptor subfamily 1 group H member 4): cholestasis, progressive familial intrahepatic, 5 (OMIM:617049, 1/4)
- NR4A2: intellectual developmental disorder with language impairment and early-onset DOPA-responsive dystonia-parkinsonism (OMIM:619911, 1/1)
